Organism: Rattus norvegicus
Source: miEAA, GO Annotations indirect mature

microRNAs (2):
rno-miR-221-3p, rno-miR-222-3p

microRNA set: negative regulation of epithelial cell proliferation involved in prostate gland development (GO:0060770)
